microRNA set: GO0006301 postreplication repair
Species: Mus musculus
Database: miEAA, miRWalk GO mature

microRNAs (4):
mmu-miR-149-5p, mmu-miR-15a-5p, mmu-miR-181a-5p, mmu-miR-7b-5p
